KEGG_SMALL_CELL_LUNG_CANCER
Homo sapiens, MSigDB 2026.2.Hs, KEGG legacy pathways

Small cell lung cancer. Small cell lung carcinoma (SCLC) is a highly aggressive neoplasm, which accounts for approximately 20% of all lung cancer cases. Molecular mechanisms altered in SCLC include induced expression of oncogene, MYC, and loss of tumorsuppressor genes, such as p53, PTEN, RB, and FHIT. The overexpression of MYC proteins in SCLC is largely a result of gene amplification. Such overexpression leads to more rapid proliferation and loss of terminal differentiation. Mutation or deletion of p53 or PTEN can lead to more rapid proliferation and reduced apoptosis. The retinoblastoma gene RB1 encodes a nuclear phosphoprotein that helps to regulate cell-cycle progression. The fragile histidine triad gene FHIT encodes the enzyme diadenosine triphosphate hydrolase, which is thought to have an indirect role in proapoptosis and cell-cycle control.

Exact source: hsa05222

Members (84):
PIK3R3, CDK2, CCNE2, TRAF4, RXRG, PIAS2, LAMB3, PTK2, PIK3R5, BCL2L1, ITGA6, LAMA5, COL4A1, AKT3, NOS2, PIK3CA, AKT1, TRAF5, PTEN, CYCS, LAMB2, RELA, PIAS3, CDK4, ITGA2,
LAMC3, CKS1B, FHIT, CDKN1B, LAMC1, TRAF2, COL4A4, PIK3CB, RXRA, CASP9, PIK3CG, PTGS2, ITGAV, BCL2, BIRC2, NFKBIA, FN1, CHUK, RB1, TRAF6, LAMB4, E2F2, XIAP, IKBKB, ITGA3,
NFKB1, CCND1, APAF1, TRAF3, AKT2, LAMA2, IKBKG, COL4A2, PIK3CD, E2F3, SKP2, CCNE1, TRAF1, ITGB1, PIAS4, LAMA4, LAMA3, TP53, MYC, BIRC3, ITGA2B, CDK6, PIK3R2, MAX, LAMB1,
RARB, RXRB, LAMA1, PIAS1, CDKN2B, PIK3R1, COL4A6, LAMC2, E2F1
